Organism: Homo sapiens
Source: GenCC gene-disease validity submissions

Genes (2):
- MMADHC (metabolism of cobalamin associated D): definitive (autosomal recessive, Ambry Genetics); definitive (autosomal recessive, ClinGen) PMID:18385497 PMID:19058814; strong (autosomal recessive, PanelApp Australia) PMID:18385497 PMID:27604308
- THAP11 (THAP domain containing 11): limited (autosomal recessive, PanelApp Australia) PMID:28449119

Disease: inborn disorder of cobalamin metabolism and transport
Identifier: MONDO:0019220
